Gene set: Neurological pain disorder_CNS - Spinal Cord (MMHCC)_GSE18803
Species: Homo sapiens
Database: Harmonizome dataset GEO Signatures of Differentially Expressed Genes for Diseases
Study: GSE18803
Link: http://www.ncbi.nlm.nih.gov/geo/query/acc.cgi?acc=GSE18803
Set type: disease perturbation
Association: gene-disease associations by differential expression of gene following disease perturbation
Measurement: gene expression by microarray

Increased expression (300):
LY6G6C, STK32C, NPFFR2, PTPN12, FOLR2, THAP11, CHRNA3, TBC1D22B, PLSCR1, ACR, GPR27, L3HYPDH, CDK5R2, MAML1, GTF2A1, GPR12, SLIT1, CYP27A1, PDZD2, PPIC, PLEK, PPP1R18, NR4A2, ADRA2A, HJURP,
ANXA3, PLD1, TH, TMEM176A, SMIM3, DIRAS1, EDNRA, SLC27A5, ELF1, PPAT, THRB, ARHGAP10, POLR3B, WDR73, DNMBP, UCN, AIF1, H4C14, CD247, SPON2, IFNGR2, SERPINB1, SFSWAP, TPRA1, ASB2,
PTPN18, GPC2, WNT6, IL5, ACVRL1, SLCO2B1, CDCA4, TAP1, ZGPAT, RRM2, CREG1, CSF1R, CD37, SLC7A7, ZFP36L2, HEATR6, RFC3, AIF1L, IL2RG, TRAM1, NMUR1, LYN, LY86, RGS9, THEM5,
GALR1, KCNJ5, APOB, SLIT2, CTSH, CYP2S1, B3GALT4, ZNF592, CRTAP, ARHGAP30, SKAP2, DVL2, TMEM176B, PER3, JPT1, PVR, RER1, ZNG1A, MMP16, NOX1, NOS3, SLC30A7, PDPN, SLCO4A1, ASF1B,
PTPN21, PLCB3, ITIH3, ZNF443, CSNK1A1, KCNK10, BAMBI, HIGD1B, IFNGR1, RNF114, CRHR2, DUSP6, TIMELESS, AKAP13, CD63, CD53, RGS19, BICDL1, CYBA, R3HCC1L, BIN2, APBB1IP, POU3F4, TYROBP, HIPK3,
SLC37A2, PLIN2, C1QA, KCNV1, SNX18, GHSR, SCAMP2, PLD2, RGS10, RGR, IFI30, NFE2L2, ASF1A, RAP1B, LGMN, NLN, NPC2, MOB1A, INSR, CLIC1, OS9, NAA30, FGF12, CDCA7L, KLF13,
MAN2B1, TEP1, OMA1, KCNJ8, PLOD3, MUTYH, RGS2, ZNF22, GPR4, RGL2, ALPK3, SIRPA, RAC1, CORO1A, LAPTM5, GFAP, TBL1XR1, HTT, LMF1, NECAB1, RPS6, LYPLAL1, SS18, THNSL2, SOAT1,
HK2, TNFAIP6, C1QC, AMN, MCM6, VGF, PRKCD, GRN, GRB2, GNS, PGGHG, PTPN6, FGFRL1, RPL14, ADAMTSL4, RELT, RAC2, NFKB1, HEXB, GRIP1, ELK3, RPL4, PLA2G4A, ITM2B, BAK1,
FABP7, SHKBP1, MKI67, EIF2S2, CHRAC1, CD86, RPS13, VAX2, GFRA4, LCP2, CTSS, RAD51C, PINX1, ENGASE, IL17RA, CD1D, GPR88, MCL1, SPSB2, NEU3, MFNG, EDEM1, MGST2, CTSZ, GOLM1,
RACGAP1, CDCA3, CYP4V2, RCAN1, CCR5, ZNF35, HMMR, DCHS1, PANK2, GAP43, MAPK1, STX7, PON2, CD47, PLEKHG5, MAPRE1, CNN3, BTG1, HHIPL1, S100A8, CD82, OMD, AXL, CIZ1, EHD4,
CKLF, FAM53A, ZFP36L1, IMPA1, CTSE, TNS3, SLC38A6, TSPAN8, F2RL2, TGFBR1, YEATS4, TPM3, FXYD5, OLAH, CDC50A, SLC35A1, ARHGAP17, RPS3, GSTA3, PROS1, RPS4Y1, TMEM43, CEP170, RALB, B4GALT5,
POP1, SORT1, IL18, NKIRAS2, TMED9, VASP, ARF6, MRRF, NRN1L, ALOX5AP, GBA1, COLGALT1, ABCC3, AKAP5, ADAM19, COX6A2, IER5, PLD4, GDI2, SETBP1, FGF2, PYGL, FABP1, TRABD, RPL11

Decreased expression (300):
KCNK6, LOX, DHX38, PPY, CENPI, TACR2, SLC13A1, CALML5, TCF3, KCNIP3, AMHR2, RIN1, SLC17A1, MAN1A2, KIF2C, GC, SLC1A6, KCNB2, LTBP2, PKP2, BST1, FGF4, PLCB2, CKM, FAP,
GRK4, SERPINA6, CELA2A, IL17D, RRAD, MAMDC2, PTPN14, GPR173, NOTCH4, ITGB1BP2, LEPR, FAM171A2, RGS7BP, MC4R, CPB2, CCN4, MAP3K9, EIF2AK4, AP1S3, COL10A1, SLC16A3, STAR, ACTL7B, BBOX1, PHF19,
PFKFB4, SRPX, FBXO10, BARHL1, DNAAF1, ZNF691, TRPC5, ITGA8, IRX4, MCHR1, SEMA3A, IRF6, SIX3, SGCG, GP5, PLA2G1B, PRSS22, LYVE1, ACP3, UBIAD1, TRPM1, ONECUT1, TAP2, SLC30A2, FGD1,
CYBRD1, SMTN, TTPA, SPAG11B, NUDT1, CA6, SLC25A35, GP2, CCL17, LHB, TRIB3, PDGFRL, DNAJB5, GGT1, SYCN, KCNJ2, EMP1, CALML4, GABRD, SCNN1B, TTN, TMEM158, SAMD11, HTR3B, KCNJ13,
PCP2, PGLYRP1, RHO, RAB27A, KHK, CINP, PROKR2, ESR2, PPARG, DLGAP4, TTLL3, FOXI2, THUMPD2, CNNM1, CTU2, SGF29, CPZ, CLEC11A, ITPKA, UNC5A, SPINK1, GJA5, SEC16B, AVIL, SFTPC,
F5, EFNB1, ZNF668, PDGFRB, RASD1, DUSP2, MYL4, THBD, PTF1A, ASGR1, TSPAN5, H19, CPA1, SMG6, CENPE, RHCG, SYN3, TACSTD2, SULT2B1, ADH4, CENPM, MFAP5, KCNE2, PPP2R5D, CTRL,
SOCS1, RNF38, FSHB, PRR15, PDIA2, YRDC, YBX2, BMP3, CPA3, GZMM, WNT4, RNF207, INPP5J, CACNG7, DPT, TBC1D10B, CIITA, SLCO2A1, EPS15L1, BSN, MAPK7, CD5, ZZEF1, CD248, TRH,
NT5DC2, NOP14, KRTDAP, KLHL14, NR1H4, PLCD3, DYNC1I1, HOXA1, KLHL21, CACNA1S, TMEM237, HAPLN1, DDA1, ERCC2, RHOBTB2, COG8, MRPL48, ZC3H10, PPCS, ZMIZ2, IFT38, GATA2, UBE2K, AURKB, PKDCC,
PFKFB2, PLAC1, MAPK10, THTPA, SERPINF1, GUCA1B, DMBT1, CLSTN3, ITIH4, FZD1, RASGRF2, RASGRF1, MMADHC, ABLIM3, SREBF2, MIGA2, TNFRSF9, ANKMY2, RNASEH2A, CYP1A2, PLAAT5, CDO1, FASN, VSIG10, TAMALIN,
PTGER3, SELENBP1, MIA, TNPO3, ENTPD6, STK16, PRKAA1, TMEM121, COMP, CDC42EP5, DENND6B, ICOS, UBTF, NDUFS4, DNMT1, MYL1, BRPF1, TEAD3, LAMA3, PEX10, REM2, NDUFAF7, SRD5A2, TG, SH2D3C,
TTR, NFIB, GUCA1A, FRS3, SORCS3, MAPK8, TRAF4, SLC37A1, TMEM147, SLC39A3, NMBR, INO80B, KIF20A, TRIL, ARHGEF9, GGCX, MAST3, KCNH6, MOCOS, SPG7, KCNK2, ASIC2, TOP3B, ORC6, ATP2B3,
RAI14, NUDT14, KCNS1, POLA2, CDS1, LENG1, GAS6, BFSP1, SLC25A12, EPHA7, SYT7, CPXM2, ST3GAL3, SERP2, FGF10, FBXO32, CARTPT, CAMK2G, MRPL15, SLC18A2, EFNA5, MARCHF2, PRLR, TSPAN1, CNOT4
